medulla
Drosophila melanogaster, Alliance of Genome Resources curated wild-type expression

The second optic neuropil, sandwiched between the lamina and the lobula complex. It is divided into 10 layers: 1-6 make up the outer (distal) medulla, the seventh (or serpentine) layer exhibits a distinct architecture and layers 8-10 make up the inner (proximal) medulla (Ito et al., 2014).

Identifier: FBbt:00003748
Synonyms: ME; Med; optic medulla
Parent terms: is a anterior ectoderm derivative; is a synaptic neuropil domain; part of adult optic lobe
Child terms with annotated genes: adult medulla neuropil associated glial cell (11); medulla layer (26)

Genes expressed here (139):
- 18w (18 wheeler): (adult stage, in situ reporter)
- Abi (Abelson interacting protein): (wandering third instar larval stage, immunohistochemistry) PMID:21900504
- Akr1B (Aldo-keto reductase 1B): (adult stage, in situ reporter)
- Alk (Anaplastic lymphoma kinase): (pharate adult stage P11(i), immunohistochemistry) PMID:17350579; (pupal stage, immunohistochemistry) PMID:17350579; 15 more
- alpha-Cat (alpha Catenin): (pupal stage P7, immunohistochemistry) PMID:11906210
- amn (amnesiac): (late third instar larval stage, in situ reporter) PMID:23454478; (adult stage, in situ reporter) PMID:21303851; 1 more
- ap (apterous): (adult stage, in situ reporter) PMID:18403201
- Appl (beta amyloid protein precursor-like): (pupal stage, immunohistochemistry) PMID:8764652; (adult stage, immunohistochemistry) PMID:23152602
- Arpc2 (Actin-related protein 2/3 complex, subunit 2): (adult stage, in situ reporter)
- AstA (Allatostatin A): (adult stage, in situ reporter) PMID:27689358; (adult stage, in situ reporter) PMID:30719975; 1 more
- ato (atonal): (adult stage, in situ reporter) PMID:23471010
- Atpalpha (Na pump alpha subunit): (adult stage, immunohistochemistry) PMID:19428365; (adult stage, in situ reporter)
- B4 (B4): (adult stage, in situ reporter)
- Bace (beta-site APP-cleaving enzyme): (adult stage, immunohistochemistry) PMID:23152602
- bdl (borderless): (pharate adult stage P8, immunohistochemistry) PMID:24174674; (adult stage, immunohistochemistry) PMID:24174674
- bel (belle): (adult stage, in situ reporter)
- bero (belly roll): (adult stage, in situ reporter)
- bi (bifid): (wandering third instar larval stage, in situ reporter) PMID:11850461
- Bicra (BRD4 interacting chromatin remodeling complex associated protein): (adult stage, in situ reporter) PMID:21303851
- br (broad): (wandering third instar larval stage, immunohistochemistry) PMID:19883497; (prepupal stage P4, immunohistochemistry) PMID:19883497; 12 more
- brp (bruchpilot): (adult stage, immunohistochemistry) PMID:21760878
- bsh (brain-specific homeobox): (adult stage, in situ reporter) PMID:21303851; (prepupal stage P4(ii), immunohistochemistry) PMID:21303851; 5 more
- CadN (Cadherin-N): (pupal stage P7, immunohistochemistry) PMID:11906210
- Cam (Calmodulin): (adult stage, RNA in situ) PMID:1280154
- caps (capricious): (pupal stage P6, immunohistochemistry) PMID:16423695; (third instar larval stage, immunohistochemistry) PMID:16423695; 15 more
- CG6983 (uncharacterized protein): (adult stage, in situ reporter)
- CG7675 (uncharacterized protein): (adult stage, in situ reporter)
- CG7920 (uncharacterized protein): (adult stage, in situ reporter)
- ChAT (Choline acetyltransferase): (adult stage, in situ reporter) PMID:21120933; (adult stage, immunohistochemistry) PMID:21120933; 1 more
- chp (chaoptin): (pupal stage, protein expression) PMID:2143163; (adult stage, protein expression) PMID:2143163
- clu (clueless): (third instar larval stage, immunohistochemistry) PMID:23342118; (third instar larval stage, in situ reporter) PMID:26834020
- Cngl (Cyclic nucleotide-gated ion channel-like): (adult stage, immunohistochemistry) PMID:10886412
- comt (comatose): (adult stage, immunohistochemistry) PMID:11389191
- cpx (complexin): (adult stage, in situ reporter)
- cry (cryptochrome): (adult stage, in situ reporter) PMID:21760878
- D (Dichaete): (adult stage, immunohistochemistry) PMID:22648855
- Delta (delta): (late third instar larval stage, immunohistochemistry) PMID:21146517
- Dh31 (Diuretic hormone 31): (adult stage, in situ reporter) PMID:25455031
- DIP-alpha (Dpr-interacting protein alpha): (pharate adult stage P13, in situ reporter) PMID:26687361
- DIP-beta (Dpr-interacting protein beta): (adult stage, in situ reporter) PMID:26687361
- dlg1 (discs large 1): (adult stage, immunohistochemistry) PMID:18501681; (adult stage, in situ reporter)
- Dll (Distal-less): (pharate adult stage P12, immunohistochemistry) PMID:26472170; (pharate adult stage P11(i), immunohistochemistry) PMID:26472170; 29 more
- Dmtn (Dementin): (adult stage, in situ reporter) PMID:23409049
- dnc (dunce): (adult stage, protein expression) PMID:1848082
- dpr10 (defective proboscis extension response 10): (pharate adult stage P13, in situ reporter) PMID:26687361
- dpr6 (defective proboscis extension response 6): (pharate adult stage P13, in situ reporter) PMID:26687361
- e (ebony): (pharate adult stage, immunohistochemistry) PMID:12205712; (adult stage, in situ reporter) PMID:12205712; 4 more
- E(spl)m8-HLH (Enhancer of split m8, helix-loop-helix): (late third instar larval stage, in situ reporter) PMID:21146517
- Eaat2 (Excitatory amino acid transporter 2): (adult stage, in situ reporter) PMID:21484805
- Eph (Eph receptor tyrosine kinase): (third instar larval stage, immunohistochemistry) PMID:22615969
- Ephrin (ephrin): (third instar larval stage, immunohistochemistry) PMID:22615969
- fax (failed axon connections): (adult stage, in situ reporter)
- Fer2LCH (Ferritin 2 light chain homologue): (adult stage, in situ reporter)
- fra (frazzled): (adult stage, immunohistochemistry) PMID:22794263
- fru (fruitless): (pharate adult stage P8, RNA in situ) PMID:10861565
- fusl (fuseless): (adult stage, immunohistochemistry) PMID:18385325
- GABA-B-R2 (metabotropic GABA-B receptor subtype 2): (adult stage, immunohistochemistry) PMID:18464935
- Galphaq (G protein alpha subunit q): (adult stage, immunohistochemistry) PMID:10608815
- Gbeta76C (G protein beta subunit 76C): (adult stage, immunohistochemistry) PMID:10608815
- gce (germ cell-expressed bHLH-PAS): (adult stage, in situ reporter) PMID:28522854
- gcm (glial cells missing): (third instar larval stage, in situ reporter) PMID:16242405
- gek (genghis khan): (pupal stage P5, immunohistochemistry) PMID:22007130; (pupal stage P6, immunohistochemistry) PMID:22007130; 1 more
- Ggamma30A (G protein gamma subunit 30A): (adult stage, immunohistochemistry) PMID:10608815
- GILT1 (Gamma-interferon-inducible lysosomal thiol reductase 1): (adult stage, in situ reporter)
- GluClalpha (Glutamate-gated chloride channel subunit alpha): (adult stage, in situ reporter) PMID:31535971
- gogo (golden goal): (pupal stage P6, immunohistochemistry) PMID:18341990; (third instar larval stage, RNA in situ) PMID:18341990
- Gycalpha99B (Guanylyl cyclase alpha-subunit at 99B): (adult stage, immunohistochemistry) PMID:7797526
- HisCl1 (Histamine-gated chloride channel subunit 1): (adult stage, immunohistochemistry) PMID:16822982
- homer (homer): (pharate adult stage P12(ii), immunohistochemistry) PMID:11784787; (pharate adult stage P14, immunohistochemistry) PMID:11784787; 15 more
- hth (homothorax): (prepupal stage P4(i), immunohistochemistry) PMID:21303851; (pupal stage P6, immunohistochemistry) PMID:21303851; 5 more
- IA-2 (IA-2 protein tyrosine phosphatase): (adult stage, in situ reporter)
- Ih (I[[h]] channel): (adult stage, immunohistochemistry) PMID:25831426
- ITP (Ion transport peptide): (adult stage, in situ reporter) PMID:21760878
- jus (julius seizure): (adult stage, in situ reporter) PMID:28082408
- larp (La related protein): (adult stage, in situ reporter)
- Met (Methoprene-tolerant): (adult stage, in situ reporter) PMID:28522854
- mge (maggie): (adult stage, in situ reporter)
- mGluR (metabotropic Glutamate Receptor): (adult stage, immunohistochemistry) PMID:11536189; (adult stage, immunohistochemistry) PMID:18464935
- mir-1000 (mir-1000 stem loop): (adult stage, in situ reporter) PMID:25643297
- mir-210 (mir-210 stem loop): (adult stage, in situ reporter) PMID:30670478
- ms(3)98B: (adult stage, in situ reporter)
- Myo61F (Myosin 61F): (adult stage, immunohistochemistry) PMID:17855510
- N (Notch): (late third instar larval stage, immunohistochemistry) PMID:21146517
- nAChRbeta1 (nicotinic Acetylcholine Receptor beta1): (pupal stage, transcript expression) PMID:2624744; (pupal stage, RNA in situ) PMID:2624744; 2 more
- nAChRbeta2 (nicotinic Acetylcholine Receptor beta2): (adult stage, immunohistochemistry) PMID:11796753
- Nckx30C (Nckx30C): (adult stage, RNA in situ) PMID:10545508
- NetA (Netrin-A): (pupal stage P7, in situ reporter) PMID:22794263; (adult stage, in situ reporter) PMID:22794263
- NetB (Netrin-B): (adult stage, immunohistochemistry) PMID:22794263; (pharate adult stage P8, immunohistochemistry) PMID:22794263; 4 more
- nonA (no on or off transient A): (adult stage, in situ reporter); (adult stage, immunohistochemistry) PMID:1740687
- Nos (Nitric oxide synthase): (pupal stage P6, immunohistochemistry); (pupal stage P7, immunohistochemistry); 2 more
- nrv2 (nervana 2): (adult stage, in situ reporter) PMID:19428365
- Nrx-1 (Neurexin 1): (adult stage, immunohistochemistry) PMID:17498701
- oc (ocelliless): (pupal stage, in situ reporter) PMID:8575625
- Octbeta1R (Octopamine beta1 receptor): (adult stage, in situ reporter) PMID:25743690
- onecut (onecut): (adult stage, immunohistochemistry) PMID:11025207
- ORMDL (Orosomucoid 1-like): (adult stage, in situ reporter)
- ort (ora transientless): (adult stage, RNA in situ) PMID:16822982; (adult stage, immunohistochemistry) PMID:16822982; 4 more
- Pdcd4 (Programmed cell death 4): (adult stage, in situ reporter)
- Pdf (Pigment-dispersing factor): (adult stage, in situ reporter) PMID:21760878
- Pits (Protein interacting with Ttk69 and Sin3A): (adult stage, in situ reporter)
- Pka-R2 (Protein kinase, cAMP-dependent, regulatory subunit type 2): (adult stage, in situ reporter)
- Pkn (Protein kinase N): (adult stage, in situ reporter)
- Pph13 (PvuII-PstI homology 13): (adult stage, RNA in situ) PMID:10525194
- Rdl (Resistant to dieldrin): (adult stage, immunohistochemistry) PMID:18464935
- Reph (Regulator of eph expression): (third instar larval stage, in situ reporter) PMID:22615969
- repo (reversed polarity): (adult stage, in situ reporter) PMID:7926782
- Rh3 (Rhodopsin 3): (adult stage, in situ reporter) PMID:1913776; (adult stage, in situ reporter) PMID:14636555
- Rich (RIC1 homolog): (pharate adult stage P8, in situ reporter) PMID:21835342
- robo1 (roundabout 1): (adult stage, immunohistochemistry) PMID:18215236
- RpL30 (Ribosomal protein L30): (third instar larval stage, in situ reporter) PMID:26834020
- rst (roughest): (pupal stage, RNA in situ) PMID:7503814; (pupal stage P6, immunohistochemistry) PMID:16380111
- run (runt): (pupal stage P6, immunohistochemistry) PMID:21303851; (prepupal stage P4(i), immunohistochemistry) PMID:21303851; 2 more
- rut (rutabaga): (adult stage, in situ reporter) PMID:9120439
- scro (scarecrow): (adult stage, RNA in situ) PMID:31950355
- Sema1a (Semaphorin 1a): (pupal stage P6, immunohistochemistry) PMID:12436113; (pharate adult stage P8, immunohistochemistry) PMID:12436113; 3 more
- sim (single-minded): (third instar larval stage, in situ reporter) PMID:21945234; (third instar larval stage, immunohistochemistry) PMID:21945234
- SK (small conductance calcium-activated potassium channel): (adult stage, immunohistochemistry) PMID:21957252
- Slob (Slowpoke binding protein): (adult stage, immunohistochemistry) PMID:16339006
- sNPF (short neuropeptide F precursor): (adult stage, in situ reporter) PMID:18803813; (adult stage, immunohistochemistry) PMID:18803813; 1 more
- stan (starry night): (pupal stage, immunohistochemistry) PMID:12747830; (third instar larval stage, immunohistochemistry) PMID:12747830; 2 more
- Sytbeta (Synaptotagmin beta): (adult stage, in situ reporter)
- Syx1A (Syntaxin 1A): (adult stage, immunohistochemistry) PMID:8978057
- t (tan): (adult stage, immunohistochemistry) PMID:17154266
- tau (tau): (adult stage, western) PMID:11578871
- TfAP-2 (Transcription factor AP-2): (third instar larval stage, immunohistochemistry) PMID:27829368
- tim (timeless): (adult stage, western) PMID:8625406
- timeout (timeout): (adult stage, RNA in situ) PMID:20153199
- TkR99D (Tachykinin-like receptor at 99D): (adult stage, immunohistochemistry) PMID:16193493
- tws (twins): (adult stage, in situ reporter)
- Vdup1 (Vitamin D[[3]] up-regulated protein 1): (third instar larval stage, immunohistochemistry) PMID:18262515
- veli (veli): (adult stage, immunohistochemistry) PMID:18177979
- VGAT (Vesicular GABA Transporter): (adult stage, immunohistochemistry) PMID:20435823
- VGlut (Vesicular glutamate transporter): (adult stage, immunohistochemistry) PMID:18302156; (adult stage, in situ reporter) PMID:21573163; 1 more
- Vha55 (Vacuolar H[+]-ATPase 55kD subunit): (adult stage, immunohistochemistry) PMID:15607501
- VhaSFD (Vacuolar H[+]-ATPase SFD subunit): (adult stage, immunohistochemistry) PMID:15607501
- Vmat (Vesicular monoamine transporter): (adult stage, immunohistochemistry) PMID:16189511
- Vsx1 (Visual system homeobox 1): (third instar larval stage, in situ reporter) PMID:18723351; (adult stage, in situ reporter)
- vvl (ventral veins lacking): (pupal stage P6, in situ reporter) PMID:21303851; (adult stage, in situ reporter) PMID:21303851; 4 more
- X11L (X11L): (pupal stage P6, immunohistochemistry) PMID:16380111

Further genes annotated to more specific terms (17):
alrm, Cbp53E, Con, DIP-gamma, dpr11, for, Gsc, kirre, lama, NaCP60E, not, Ntan1, Oamb, per, sli, sws, vkg
